Organism: Mus musculus
Source: CellMarker 2.0
Tissue: Hypothalamus
Condition: normal

Marker genes (3):
- Cd3d (CD3 antigen, delta polypeptide): experiment (PMID 35387656)
- Trac (T cell receptor alpha constant): experiment (PMID 35387656)
- Trbc2 (T cell receptor beta, constant 2): experiment (PMID 35387656)

Cell type: T cell, Hypothalamus
Cell Ontology: CL:0000084
Papers: Single-cell transcriptomics of the ventral posterolateral nucleus-enriched thalamic regions from HSV-9-infected mice reveal a novel microglia/microglia-like transcriptional response. Journal of neuroinflammation 2022 (PMID 35387656)
